Organism: Homo sapiens
Source: Harmonizome dataset Reactome Pathways 2024
Set type: pathway
Association: protein-pathway associations from curated pathways
Measurement: association by literature curation

Genes (102):
CD14 NLRX1 ATF2 SKP1 LY96 ELK1 RPS6KA5 DUSP4 MAP2K4 S100B MAPK3 MAPK1 TRAF2 NFKBIA PPP2R1B NOD2 VRK3 DUSP7 USP18 USP14 LRRC14 PPP2CB MAP2K7 MAP2K6 NFKBIB
NKIRAS2 S100A12 ECSIT MAP3K8 CHUK PELI3 MAPK8 IKBKB SAA1 UBE2V1 RELA JUN NFKB1 N4BP1 PPP2R1A BTRC PPP2R5D PELI2 CUL1 PELI1 MAP3K1 UBC UBE2N TIFA MYD88
AGER MAPK11 DUSP3 IRAK1 MAPK7 MAPK14 CASP8 MAPK9 RPS6KA1 UBB TRAF6 NFKB2 ALPK1 PPP2CA TLR4 MAPK10 RPS6KA3 NKIRAS1 TNIP2 IKBKG IRAK4 TLR9 MEF2C MAPKAPK2 APP
DUSP6 IKBIP MEF2A MAPKAPK3 NOD1 TP53 HMGB1 MAP2K3 TICAM1 MAP2K1 ATF1 FBXW11 RIPK2 UBA52 TLR7 TAB1 FOS TICAM2 MAP3K7 RPS6KA2 RPS27A IRAK2 TAB2 IRF7 NLRC5
CREB1 TAB3

Set: MyD88 dependent cascade initiated on endosome
Link: https://reactome.org/PathwayBrowser/#/R-HSA-975155
